# Multifocal pattern dystrophy simulating fundus flavimaculatus

Organism: Homo sapiens
Source: Orphanet rare diseases and associated genes

A rare, patterned dystrophy of the retinal pigment epithelium characterized by multiple yellowish irregular flecks scattered or interconnected around the macula, simulating what is observed in Stargardt disease, and usually asymptomatic until adulthood when patients present with a slowly progressive loss of vision that often only becomes apparent in old age.

Associated genes (1):
- PRPH2 (peripherin 2): disease-causing germline mutation(s), PMID:17504850

Identifier: ORPHA:99003
Parent terms: is a Pattern dystrophy
